Set: 16652140-Table3
Species: Homo sapiens
Database: Harmonizome dataset GeneSigDB Published Gene Signatures
Study: PMID:16652140
Link: http://genesigdb.org/genesigdb/signaturedetail.jsp?signatureId=16652140-Table3
Set type: PubMedID
Association: gene-PubMedID associations by PubMedID of publication reporting gene signature
Measurement: association by data aggregation

Genes (34):
ALDOC, ANXA3, ARHGDIA, AZU1, BNIP3, CALR, CEACAM8, CLC, CST7, CSTA, FBXL5, GCA, HGF, HP, IGFBP7, KBTBD11, MNDA, MS4A3, NKG7, NUCB2, NXF3, P4HA1, PLAC8, PRG2, PRTN3,
PTGS2, RETN, RNASE2, S100A8, SERPINB2, SLC2A5, SPP1, SSR3, THBS1
